# cell migration involved in sprouting angiogenesis

Organism: Homo sapiens
Source: Harmonizome dataset GO Biological Process Annotations
Set type: biological process
Association: gene-biological process associations from curated gene annotations
Measurement: association by literature curation

The orderly movement of endothelial cells into the extracellular matrix in order to form new blood vessels involved in sprouting angiogenesis. (Gene Ontology, GO_0002042)

Genes (15):
- GPLD1 (glycosylphosphatidylinositol specific phospholipase D1)
- EGR3 (early growth response 3)
- VEGFA (vascular endothelial growth factor A)
- ROBO1 (roundabout guidance receptor 1)
- SLIT2 (slit guidance ligand 2)
- EFNB2 (ephrin B2)
- ITGB1 (integrin subunit beta 1)
- NR4A1 (nuclear receptor subfamily 4 group A member 1)
- EPHB4 (EPH receptor B4)
- CRIPTO (cripto, EGF-CFC family member)
- SRF (serum response factor)
- GREM1 (gremlin 1, DAN family BMP antagonist)
- NRP1 (neuropilin 1)
- KDR (kinase insert domain receptor)
- FGF2 (fibroblast growth factor 2)

Link: http://amigo.geneontology.org/amigo/term/GO:0002042
